GOCC_STEREOCILIA_COUPLING_LINK
Mus musculus, MSigDB 2026.2.Mm, GO cellular component

stereocilia coupling link

Exact source: GO:0002139

Members (10):
Adgrv1 Anks4b Diaph3 Myo7a Myo7b Pdzd7 Ush1c Ush2a Vezt Whrn
